# SATB2 (SATB homeobox 2)

Organism: Homo sapiens
Source: ChEA3 tissue library, heart
Content: genes co-expressed with the factor in samples of this tissue

Co-expressed genes (300):
ZNF773, STX6, XYLB, CATSPERE, RCN1, AMMECR1L, SLC9A7, TMED7-TICAM2, CTTNBP2NL, PPFIA1, LL22NC03-80A10.6, SCN8A, L3HYPDH, EAF1, DUSP18, MDM2, CDYL2, TMEM260, NBPF3, FOXL1, STXBP5, GNPNAT1, CSNK1G1, SEC22B, EHBP1,
RPS18P9, ANKRD13C-DT, MGAT2, KCTD11, RUNX2, ZCCHC7, AC023908.1, KCTD16, AL589743.1, METTL6, DUXAP9, NTF3, NOL10, GALNT7, LARP6, NANP, CYP2U1, ZSCAN32, TK2, ERMAP, SLC25A51, ZNF860, POLR1E, RIC1, MFAP3L,
FAM86B3P, CERS2, KCTD13, ELOA, DNMBP, FAM86C1P, CHSY3, EXO5, LINC03124, SLC50A1, BRD3OS, SMURF1, DCTN5, IFNWP19, IL21R, HTR7P1, FAM91A1, MICB, CAPN5, ZNF286B, RNF32, ZNF410, TANGO6, SLX4, KTI12,
TMF1, AC093724.2, TRPV2, IGFBP7, ITPRIPL2, JHY, KLHL5, ANKRD6, FAM86DP, RPP38, MED27, SCN2A, FOXC2, BDNF, TMEM256-PLSCR3, API5, OS9, PIGB, ATG101, CCDC148, BET1L, SLC30A5, CYP2E1, CENPN, HSPA14,
DFFB, FUT4, TAF1A, UNC119B, ANXA4, WRN, GOLM2, BEST4, MEAK7, PRRT3, FRMPD3, ZDHHC20, MED8, NBPF1, TMEM44, TRIM58, TMEM254, FSIP1, ZFP41, RAB43, LRRC37A17P, RFLNA, FADD, TRHDE, ZNF816,
RP11-611O2.3, ULBP2, RP1-152L7.5, FOXD2, WASHC5, CLEC18C, CTB-75G16.1, FAM86B1, PRICKLE2, TTC5, NOP14, CSNK2A1, UBXN8, EIF2AK3, CTC-281F24.5, DUXAP8, INCA1, MED18, IQCH, DNAAF4, CLDN14, SHQ1, PRPF18, KLF17P2, ZFAT,
TPTEP1, PRIM2, CHMP1B2P, RP11-453E17.3, TMEM35B, RP11-467J12.4, FAM86EP, HSD17B6, FBXW8, H3-7, ZC3H12B, CH17-13I23.3, LY6K, CENPBD1P, RP11-65B7.2, ZBTB45P2, RP11-113D6.10, FAM86HP, ARAP2, FAM231D, ALKBH6, CCPG1, ODF2, RAB40A, RP11-1277A3.2,
HLA-L, MON1B, ZNF23, RP11-12A20.7, PABPC1P4, KRT16, CYP27B1, TBC1D2B, LMO7DN, PLCH2, U47924.6, SPTY2D1, RBM4B, TCTN2, SLC35G2, RP11-723O4.3, BMS1, ERICH2, LRRC37BP1, POFUT1, RNF185, CTD-2331H12.8, NUS1, C10orf143, OVCH1,
MTX1, PCED1B, UHRF2, WDR89, PARG, OR2A9P, RCN1P2, DTWD1, USP3, ADAM21, SLC25A1P5, ZNF341, CCDC157, ZNF701, PLA2R1, HEXA, FAM27B, ZBTB35, PDPK1, FLG, KCTD14, OR2A7, ALG10, ZNF433, ROCK1,
ZNF322, DBH, CTD-2116N17.1, TNFRSF10A, IFT70B, MTERF1, OAZ3, ZNF137P, DGUOK, LRRC74BNL, FAS, ZNF778, RP11-345P4.6, KDM8, UCHL3, NT5C1B, ATP10D, OSTN, ALX3, SCN9A, AC108938.5, FHAD1, RCL1, MRPS31P4, TMEM128,
RP11-403F21.4, MNT, PDXDC2P, GALNT2, JRKL, PDXDC1, PHLPP2, EBPL, PDPK2P, GPN1, PSCA, AC025335.1, KRT18P34, NBEAP3, RP11-27I1.4, SYT16, TCAF2P1, AC156455.2, CBR3, MTHFD1L, RP1-283E3.4, AMPD2, MAP4K5, MCTP2, SLC16A6,
ARMH1, PRDM4, SLC22A4, HNRNPA1L2, CEP170, RP11-822E23.6, CICP16, HNRNPA1P59, MYB, NBPF12, ESYT1, ZNRF2P2, FAM187A, RP11-848P1.9, XX-CR54.1, PTCHD3P1, ANKEF1, FBXW10B, RPS4XP16, TSTD3P, MYADM, ATP6AP1L, FAM149B1, C5orf34, BLID
